GO term: UDP-N-acetylglucosamine transmembrane transporter activity
Species: Bos taurus
Database: Gene Ontology annotations
Description: Enables the transfer of a UDP-N-acetylglucosamine from one side of a membrane to the other. N-acetylglucosamine is a substance composed of N-acetylglucosamine, a common structural unit of oligosaccharides, in glycosidic linkage with uridine diphosphate.
Identifier: GO:0005462
Parent terms: is a pyrimidine nucleotide-sugar transmembrane transporter activity
Aspect: molecular function
Evidence codes: IBA biological aspect of ancestor

Genes annotated directly (2):
- SLC35B4 (solute carrier family 35 member B4): enables, IBA
- SLC35D1 (solute carrier family 35 member D1): enables, IBA
